# Benign neoplasm of brain, unspecified

Organism: Homo sapiens
Source: DisGeNET, all sources
Class: Neoplastic Process

Score 0.3 or more (33):
VEGFA ALK CCND1 CDK4 CDKN2A CYP2C9 DAPK1 HRAS IL2 ITGB2 MGMT PCNA PON1 PTCH1 RELA S100B SMO SOD2 SOX2 SPP1 TGFBR2 TGM2 IQGAP1 YAP1 IQGAP2
SIRT1 FJX1 EML4 DLL1 DTX2 AMOT HES5 NRARP

Score 0.1 to 0.3 (1):
TP53

Score below 0.1, mostly text-mined (7):
DMBT1, FGF2, NF2, PTEN, SMS, ST2, RSS

UMLS: C0496899
